Organism: Drosophila melanogaster
Source: Gene Ontology annotations
Aspect: biological process
Evidence codes: IBA biological aspect of ancestor; IMP mutant phenotype

Genes annotated directly (2):
- hep (hemipterous): involved in, IMP PMID:12447392
- CG1674 (uncharacterized protein): involved in, IBA

Further genes annotated to more specific terms (6):
- RhoGEF4 (Rho guanine nucleotide exchange factor 4)
- CG43658 (uncharacterized protein)
- Abi (Abelson interacting protein)
- Fhos (Formin homology 2 domain containing)
- CG10376 (uncharacterized protein)
- Rok (Rho kinase)

GO term: positive regulation of actin filament bundle assembly
Any process that activates or increases the frequency, rate or extent of the assembly of actin filament bundles.
Identifier: GO:0032233
Synonyms: up regulation of actin filament bundle formation; up-regulation of actin filament bundle formation; upregulation of actin filament bundle formation
Parent terms: is a regulation of actin filament bundle assembly; is a positive regulation of cellular component biogenesis; is a positive regulation of cytoskeleton organization; is a positive regulation of supramolecular fiber organization
Regulates: positively regulates actin filament bundle assembly
Child terms with annotated genes: positive regulation of stress fiber assembly (6)
